Organism: Mus musculus
Source: MSigDB 2026.2.Mm, GO biological process

Members (133):
- Abca4 (ATP-binding cassette, sub-family A member 4)
- Acat2 (acetyl-Coenzyme A acetyltransferase 2)
- Adh1 (alcohol dehydrogenase 1 (class I))
- Adh4 (alcohol dehydrogenase 4 (class II), pi polypeptide)
- Adh5 (alcohol dehydrogenase 5 (class III), chi polypeptide)
- Adh6a (alcohol dehydrogenase 6A (class V))
- Adh6b (alcohol dehydrogenase 6B (class V))
- Adh7 (alcohol dehydrogenase 7 (class IV), mu or sigma polypeptide)
- Akr1b1 (aldo-keto reductase family 1 member B)
- Akr1b10 (aldo-keto reductase family 1, member B10)
- Akr1b7 (aldo-keto reductase family 1, member B7)
- Akr1b8 (aldo-keto reductase family 1, member B8)
- Aldh1a1 (aldehyde dehydrogenase family 1, subfamily A1)
- Aldh1a2 (aldehyde dehydrogenase family 1, subfamily A2)
- Aldh1a3 (aldehyde dehydrogenase family 1, subfamily A3)
- Aldh1a7 (aldehyde dehydrogenase family 1, subfamily A7)
- Aldh3a2 (aldehyde dehydrogenase family 3, subfamily A2)
- Aldh8a1 (aldehyde dehydrogenase 8 family, member A1)
- Amacr (alpha-methylacyl-CoA racemase)
- Aox1 (aldehyde oxidase 1)
- Awat2 (acyl-CoA wax alcohol acyltransferase 2)
- Bco1 (beta-carotene oxygenase 1)
- Bco2 (beta-carotene oxygenase 2)
- Cel (carboxyl ester lipase)
- Ces1a (carboxylesterase 1A)
- Ces1b (carboxylesterase 1B)
- Ces1c (carboxylesterase 1C)
- Ces1d (carboxylesterase 1D)
- Ces1e (carboxylesterase 1E)
- Ces1f (carboxylesterase 1F)
- Ces1g (carboxylesterase 1G)
- Ces1h (carboxylesterase 1H)
- Ces2a (carboxylesterase 2A)
- Ces2c (carboxylesterase 2C)
- Ces2e (carboxylesterase 2E)
- Ces2g (carboxylesterase 2G)
- Ces2h (carboxylesterase 2H)
- Clps (colipase, pancreatic)
- Coq2 (coenzyme Q2 4-hydroxybenzoate polyprenyltransferase)
- Crabp2 (cellular retinoic acid binding protein II)
- Crh (corticotropin releasing hormone)
- Crppa (CDP-L-ribitol pyrophosphorylase A)
- Cyp1a1 (cytochrome P450, family 1, subfamily a, polypeptide 1)
- Cyp1a2 (cytochrome P450, family 1, subfamily a, polypeptide 2)
- Cyp1b1 (cytochrome P450, family 1, subfamily b, polypeptide 1)
- Cyp26a1 (cytochrome P450, family 26, subfamily a, polypeptide 1)
- Cyp26b1 (cytochrome P450, family 26, subfamily b, polypeptide 1)
- Cyp26c1 (cytochrome P450, family 26, subfamily c, polypeptide 1)
- Cyp2c40 (cytochrome P450, family 2, subfamily c, polypeptide 40)
- Cyp2c54 (cytochrome P450, family 2, subfamily c, polypeptide 54)
- Cyp2c55 (cytochrome P450, family 2, subfamily c, polypeptide 55)
- Cyp2c65 (cytochrome P450, family 2, subfamily c, polypeptide 65)
- Cyp2c66 (cytochrome P450, family 2, subfamily c, polypeptide 66)
- Cyp2c67 (cytochrome P450, family 2, subfamily c, polypeptide 67)
- Cyp2c68 (cytochrome P450, family 2, subfamily c, polypeptide 68)
- Cyp2c69 (cytochrome P450, family 2, subfamily c, polypeptide 69)
- Cyp2e1 (cytochrome P450, family 2, subfamily e, polypeptide 1)
- Cyp2s1 (cytochrome P450, family 2, subfamily s, polypeptide 1)
- Cyp2w1 (cytochrome P450, family 2, subfamily w, polypeptide 1)
- Cyp3a11 (cytochrome P450, family 3, subfamily a, polypeptide 11)
- Cyp3a16 (cytochrome P450, family 3, subfamily a, polypeptide 16)
- Cyp3a41a (cytochrome P450, family 3, subfamily a, polypeptide 41A)
- Cyp3a44 (cytochrome P450, family 3, subfamily a, polypeptide 44)
- Dgat1 (diacylglycerol O-acyltransferase 1)
- Dgat2 (diacylglycerol O-acyltransferase 2)
- Dhdds (dehydrodolichyl diphosphate synthase)
- Dhrs2 (dehydrogenase/reductase member 2)
- Dhrs3 (dehydrogenase/reductase 3)
- Dhrs4 (dehydrogenase/reductase 4)
- Dhrs7 (dehydrogenase/reductase 7)
- Dhrs7l (dehydrogenase/reductase 7 like 1)
- Dhrs9 (dehydrogenase/reductase 9)
- Dolk (dolichol kinase)
- Dpm1 (dolichyl-phosphate mannosyltransferase subunit 1, catalytic)
- Dpm2 (dolichyl-phosphate mannosyltransferase subunit 2, regulatory)
- Dpm3 (dolichyl-phosphate mannosyltransferase polypeptide 3)
- Fabp1 (fatty acid binding protein 1, liver)
- Fdft1 (farnesyl diphosphate farnesyl transferase 1)
- Fdps (farnesyl diphosphate synthetase)
- Ggps1 (geranylgeranyl diphosphate synthase 1)
- Gusb (glucuronidase, beta)
- Hmgcr (3-hydroxy-3-methylglutaryl-Coenzyme A reductase)
- Hmgcs1 (3-hydroxy-3-methylglutaryl-Coenzyme A synthase 1)
- Hmgcs2 (3-hydroxy-3-methylglutaryl-Coenzyme A synthase 2)
- Hsd17b6 (hydroxysteroid (17-beta) dehydrogenase 6)
- Idi1 (isopentenyl-diphosphate delta isomerase)
- Idi2 (isopentenyl-diphosphate delta isomerase 2)
- Isx (intestine specific homeobox)
- Lcn5 (lipocalin 5)
- Ldlr (low density lipoprotein receptor)
- Lipa (lipase A, lysosomal acid type)
- Lipe (lipase E, hormone sensitive type)
- Lpl (lipoprotein lipase)
- Lrat (lecithin-retinol acyltransferase (phosphatidylcholine-retinol-O-acyltransferase))
- Lss (lanosterol synthase)
- Mvd (mevalonate (diphospho) decarboxylase)
- Mvk (mevalonate kinase)
- Nme1 (NME/NM23 nucleoside diphosphate kinase 1)
- Pdss1 (prenyl (solanesyl) diphosphate synthase, subunit 1)
- Pdss2 (prenyl (solanesyl) diphosphate synthase, subunit 2)
- Pecr (peroxisomal trans-2-enoyl-CoA reductase)
- Phyh (phytanoyl-CoA hydroxylase)
- Plb1 (phospholipase B1)
- Plpp6 (phospholipid phosphatase 6)
- Pmvk (phosphomevalonate kinase)
- Pnlip (pancreatic lipase)
- Pnpla2 (patatin-like phospholipase domain containing 2)
- Prmt3 (protein arginine N-methyltransferase 3)
- Rarres2 (retinoic acid receptor responder (tazarotene induced) 2)
- Rbp1 (retinol binding protein 1, cellular)
- Rbp2 (retinol binding protein 2, cellular)
- Rbp4 (retinol binding protein 4, plasma)
- Rdh1 (retinol dehydrogenase 1 (all trans))
- Rdh10 (retinol dehydrogenase 10 (all-trans))
- Rdh11 (retinol dehydrogenase 11)
- Rdh12 (retinol dehydrogenase 12)
- Rdh13 (retinol dehydrogenase 13 (all-trans and 9-cis))
- Rdh14 (retinol dehydrogenase 14 (all-trans and 9-cis))
- Rdh16 (retinol dehydrogenase 16)
- Rdh16f2 (RDH16 family member 2)
- Rdh19 (retinol dehydrogenase 19)
- Rdh5 (retinol dehydrogenase 5)
- Rdh7 (retinol dehydrogenase 7)
- Rdh8 (retinol dehydrogenase 8)
- Rdh9 (retinol dehydrogenase 9)
- Retsat (retinol saturase (all trans retinol 13,14 reductase))
- Rgr (retinal G protein coupled receptor)
- Rpe65 (retinal pigment epithelium 65)
- Scp2 (sterol carrier protein 2, liver)
- Sdr16c5 (short chain dehydrogenase/reductase family 16C, member 5)
- Sdr9c7 (4short chain dehydrogenase/reductase family 9C, member 7)
- Srd5a3 (steroid 5 alpha-reductase 3)
- Ttr (transthyretin)

Gene list: GOBP_ISOPRENOID_METABOLIC_PROCESS
isoprenoid metabolic process
Exact source: GO:0006720
